Organism: Homo sapiens
Source: Gene Ontology annotations
Aspect: molecular function
Evidence codes: EXP inferred from experiment; IBA biological aspect of ancestor; IDA direct assay; IEA electronic annotation; ISS sequence or structural similarity

Genes annotated directly (3):
- GOT1 (glutamic-oxaloacetic transaminase 1): enables, IDA PMID:2182221; EXP PMID:21900944; IDA PMID:2241899; IDA PMID:2731362; 4 more
- GOT1L1 (glutamic-oxaloacetic transaminase 1 like 1): enables, IDA PMID:25287256; IEA; IBA
- GOT2 (glutamic-oxaloacetic transaminase 2): enables, IDA PMID:2182221; IDA PMID:2567216; EXP PMID:26902786; IDA PMID:2731362; 4 more

GO term: L-aspartate:2-oxoglutarate transaminase activity
Catalysis of the reaction: L-aspartate + 2-oxoglutarate = oxaloacetate + L-glutamate.
Identifier: GO:0004069
Synonyms: L-aspartate:2-oxoglutarate aminotransferase activity
Parent terms: is a amino acid transaminase activity
